Regulation Of Signaling By CBL R-HSA-912631
Homo sapiens, Enrichr library Reactome 2022

Set type: genes taking part in a curated pathway
Resource: https://reactome.org/download-data

Genes (18):
- HCK (HCK proto-oncogene, Src family tyrosine kinase)
- PIK3R3 (phosphoinositide-3-kinase regulatory subunit 3)
- YES1 (YES proto-oncogene 1, Src family tyrosine kinase)
- PIK3CB (phosphatidylinositol-4,5-bisphosphate 3-kinase catalytic subunit beta)
- SYK (spleen associated tyrosine kinase)
- BLNK (B cell linker)
- CRKL (CRK like proto-oncogene, adaptor protein)
- GRB2 (growth factor receptor bound protein 2)
- PIK3CA (phosphatidylinositol-4,5-bisphosphate 3-kinase catalytic subunit alpha)
- CRK (CRK proto-oncogene, adaptor protein)
- CLSTN1 (calsyntenin 1)
- LYN (LYN proto-oncogene, Src family tyrosine kinase)
- PIK3R2 (phosphoinositide-3-kinase regulatory subunit 2)
- PIK3R1 (phosphoinositide-3-kinase regulatory subunit 1)
- RAPGEF1 (Rap guanine nucleotide exchange factor 1)
- VAV1 (vav guanine nucleotide exchange factor 1)
- CBL (Cbl proto-oncogene)
- FYN (FYN proto-oncogene, Src family tyrosine kinase)
